Organism: Homo sapiens
Source: Harmonizome dataset DISEASES Text-mining Gene-Disease Association Evidence Scores
Set type: disease
Association: gene-disease associations from automated text-mining of biomedical literature
Measurement: association by text-mining

Genes (18):
- HGD (homogentisate 1,2-dioxygenase)
- HPD (4-hydroxyphenylpyruvate dioxygenase)
- GSTZ1 (glutathione S-transferase zeta 1)
- SI (sucrase-isomaltase)
- ADSL (adenylosuccinate lyase)
- FAH (fumarylacetoacetate hydrolase)
- SIK1 (salt inducible kinase 1)
- B3GAT1 (beta-1,3-glucuronyltransferase 1)
- SAA1 (serum amyloid A1)
- WIPF2 (WAS/WASL interacting protein family member 2)
- MRAP (melanocortin 2 receptor accessory protein)
- AMD1 (adenosylmethionine decarboxylase 1)
- DMD (dystrophin)
- SPTA1 (spectrin alpha, erythrocytic 1)
- NCAM1 (neural cell adhesion molecule 1)
- DCXR (dicarbonyl and L-xylulose reductase)
- GAA (alpha glucosidase)
- COL7A1 (collagen type VII alpha 1 chain)

Gene set: alkaptonuria
An amino acid metabolic disorder that involves phenylalanine and tyrosine metabolism with the accumulation of homogentisic acid, a toxic tyrosine byproduct. (Human Disease Ontology, DOID_9270)
